Organism: Homo sapiens
Source: Probes & Drugs

Targets (10):
- CYP1A2 (cytochrome P450 family 1 subfamily A member 2): biochemical pActivity 4.7
- CYP2C19 (cytochrome P450 family 2 subfamily C member 19): biochemical pActivity 5.45
- CYP2C9 (cytochrome P450 family 2 subfamily C member 9): biochemical pActivity 5.25
- CYP3A4 (cytochrome P450 family 3 subfamily A member 4): biochemical pActivity 4.95
- HPGD (15-hydroxyprostaglandin dehydrogenase): biochemical pActivity 4.55
- HTT (huntingtin): biochemical pActivity 4.95
- MAPK1 (mitogen-activated protein kinase 1): biochemical pActivity 4.8
- NPSR1 (neuropeptide S receptor 1): biochemical pActivity 4.9
- RORC (RAR related orphan receptor C): biochemical pActivity 5.1
- TSHR (thyroid stimulating hormone receptor): biochemical pActivity 4.5

Compound: PD225998
